# sensory organ boundary specification

Organism: Drosophila melanogaster
Source: Gene Ontology annotations
Aspect: biological process
Evidence codes: IMP mutant phenotype

The process in which boundaries between a sensory organ and the surrounding tissue are established and maintained.

Genes annotated directly (7):
- amos (absent MD neurons and olfactory sensilla): involved in, IMP PMID:12702684; IMP PMID:12702685
- B-H1 (BarH1): involved in, IMP PMID:1350558
- B-H2 (BarH2): involved in, IMP PMID:1350558
- dally (division abnormally delayed): involved in, IMP PMID:11437449
- H (Hairless): involved in, IMP PMID:10842054
- mir-9a (mir-9a stem loop): involved in, IMP PMID:17015424
- phyl (phyllopod): involved in, IMP PMID:11526076

Further genes annotated to more specific terms (20):
nuf, fz, ato, Cul5, sens, Rab11, Su(H), uif, N, l(2)gl, BobA, numb, lz, Tom, CtBP, E(spl)m8-HLH, cato, chm, klu, neur

Identifier: GO:0008052
Synonyms: sense organ boundary specification
Parent terms: is a formation of animal organ boundary; part of sensory organ development
Child terms with annotated genes: sensory organ precursor cell fate determination (23)
